# MASTL

Organism: Homo sapiens
Source: Harmonizome dataset Pathway Commons Protein-Protein Interactions
Set type: interacting protein
Association: protein-protein associations from low-throughput or high-throughput protein-protein interaction data
Measurement: association by data aggregation

microtubule associated serine/threonine kinase-like. This gene encodes a microtubule-associated serine/threonine kinase. Mutations at this locus have been associated with autosomal dominant thrombocytopenia, also known as thrombocytopenia-2. Alternatively spliced transcript variants have been described for this locus. [provided by RefSeq, Feb 2010] (NCBI Entrez Gene Database, 84930)

Genes (76):
- ACACA (acetyl-CoA carboxylase alpha)
- AGGF1 (angiogenic factor with G-patch and FHA domains 1)
- AMBRA1 (autophagy and beclin 1 regulator 1)
- ARB2A (ARB2 cotranscriptional regulator A)
- ARPP19 (cAMP regulated phosphoprotein 19)
- CCNB1 (cyclin B1)
- CDK1 (cyclin dependent kinase 1)
- CIZ1 (CDKN1A interacting zinc finger protein 1)
- CREB3L2 (cAMP responsive element binding protein 3 like 2)
- CSNK2B (casein kinase 2 beta)
- CTTNBP2NL (CTTNBP2 N-terminal like)
- DCAF7 (DDB1 and CUL4 associated factor 7)
- DEFA1 (defensin alpha 1)
- DYNC1H1 (dynein cytoplasmic 1 heavy chain 1)
- DYNC1I2 (dynein cytoplasmic 1 intermediate chain 2)
- DYNC1LI1 (dynein cytoplasmic 1 light intermediate chain 1)
- DYNC1LI2 (dynein cytoplasmic 1 light intermediate chain 2)
- DYNC2I1 (dynein 2 intermediate chain 1)
- DYNC2I2 (dynein 2 intermediate chain 2)
- DYNLL1 (dynein light chain LC8-type 1)
- DYNLL2 (dynein light chain LC8-type 2)
- DYNLRB1 (dynein light chain roadblock-type 1)
- EML3 (EMAP like 3)
- ENSA (endosulfine alpha)
- FBXO30 (F-box protein 30)
- FBXO38 (F-box protein 38)
- GLCCI1 (glucocorticoid induced 1)
- GPHN (gephyrin)
- GRN (granulin precursor)
- HDAC2 (histone deacetylase 2)
- HMMR (hyaluronan mediated motility receptor)
- HSP90AA1 (heat shock protein 90 alpha family class A member 1)
- HSP90AB1 (heat shock protein 90 alpha family class B member 1)
- IFFO2 (intermediate filament family orphan 2)
- KANK1 (KN motif and ankyrin repeat domains 1)
- KANK2 (KN motif and ankyrin repeat domains 2)
- KDM1A (lysine demethylase 1A)
- KNSTRN (kinetochore localized astrin (SPAG5) binding protein)
- LMNA (lamin A/C)
- LTF (lactotransferrin)
- MAPK1 (mitogen-activated protein kinase 1)
- MOB4 (MOB family member 4, phocein)
- MORC3 (MORC family CW-type zinc finger 3)
- MPO (myeloperoxidase)
- MTPAP (mitochondrial poly(A) polymerase)
- NEK9 (NIMA related kinase 9)
- PDCD10 (programmed cell death 10)
- PIGR (polymeric immunoglobulin receptor)
- PIP (prolactin induced protein)
- PPP2CA (protein phosphatase 2 catalytic subunit alpha)
- PPP2CB (protein phosphatase 2 catalytic subunit beta)
- PPP2R1A (protein phosphatase 2 scaffold subunit Aalpha)
- PRKAR2A (protein kinase cAMP-dependent type II regulatory subunit alpha)
- RCOR1 (REST corepressor 1)
- RCOR3 (REST corepressor 3)
- RPS6KA1 (ribosomal protein S6 kinase A1)
- RPS6KA2 (ribosomal protein S6 kinase A2)
- RPS6KA3 (ribosomal protein S6 kinase A3)
- SACK1D (scaffolding CK1 anchoring protein D)
- SKP1 (S-phase kinase associated protein 1)
- SPAG5 (sperm associated antigen 5)
- STK25 (serine/threonine kinase 25)
- STRIP1 (striatin interacting protein 1)
- STRN (striatin)
- STRN3 (striatin 3)
- STRN4 (striatin 4)
- SUMO2 (small ubiquitin like modifier 2)
- TLK1 (tousled like kinase 1)
- TLK2 (tousled like kinase 2)
- TP53BP1 (tumor protein p53 binding protein 1)
- TRPS1 (transcriptional repressor GATA binding 1)
- UBC (ubiquitin C)
- ZMYM2 (zinc finger MYM-type containing 2)
- ZMYM3 (zinc finger MYM-type containing 3)
- ZMYM4 (zinc finger MYM-type containing 4)
- ZNF609 (zinc finger protein 609)

Link: http://www.ncbi.nlm.nih.gov/gene/84930
